Organism: Homo sapiens
Source: DSigDB
Evidence: ChEMBL activity

Targets (2):
- CYP2B6 (cytochrome P450 family 2 subfamily B member 6)
- RELA (RELA proto-oncogene, NF-kB subunit)

Compound: Voriconazole
